# ascospore-type prospore membrane formation

Organism: Candida albicans SC5314
Source: Gene Ontology annotations
Aspect: biological process
Evidence codes: IEA electronic annotation

The process in which the nascent membrane forms at the meiotic outer plaque and grows until closure occurs and forespores, or prospores, are formed.

Genes annotated directly: acts upstream of or within, IEA (6):
CAALFM_C406650WA VPS17 SEC8 CAALFM_C113690CA VPS34 SSO2

Further genes annotated to more specific terms (1):
- CDC10 (septin)

Identifier: GO:0032120
Synonyms: forespore membrane biosynthesis; forespore membrane formation; FSM assembly; FSM biosynthesis; FSM formation
Parent terms: is a developmental process involved in reproduction; is a cellular component assembly involved in morphogenesis; is a membrane assembly; is a meiotic cell cycle process; part of ascospore-type prospore assembly
Child terms with annotated genes: spore membrane bending pathway (1)
